GO term: regulation of cholesterol transport
Species: Rattus norvegicus
Database: Gene Ontology annotations
Description: Any process that modulates the frequency, rate or extent of the directed movement of cholesterol into, out of or within a cell, or between cells, by means of some agent such as a transporter or pore.
Identifier: GO:0032374
Parent terms: is a regulation of sterol transport
Regulates: regulates cholesterol transport
Child terms with annotated genes: regulation of cholesterol efflux (57); negative regulation of cholesterol transport (35); positive regulation of cholesterol transport (36); regulation of intracellular cholesterol transport (13); regulation of cholesterol import (10); regulation of reverse cholesterol transport (3)
Aspect: biological process
Evidence codes: IEA electronic annotation; ISO sequence orthology

Genes annotated directly (5):
- Apoc1 (apolipoprotein C1): involved in, ISO
- Apoa4 (apolipoprotein A4): involved in, IEA; ISO
- Osbpl6 (oxysterol binding protein-like 6): involved in, ISO
- Furin (furin (paired basic amino acid cleaving enzyme)): acts upstream of or within, ISO
- Sec24a (SEC24 homolog A, COPII component): acts upstream of or within, ISO

Further genes annotated to more specific terms (75):
Abca1, Abca12, Abca13, Abca2, Abca3, Abca5, Abca7, Abca8, Abcb4, Abcg1, Abcg4, Adipoq, Anxa2, Apoa1, Apoa2, Apoc2, Apoc3, Apoe, Arv1, Cav1, Ces1d, Commd1, Eepd1, Egf, Gps2,
Irak1, Lamtor1, Lamtor1l1, Ldlrap1, Lipg, Lrp1, Mapk3, Mir106a, Mir128-1, Mir128-2, Mir130b, Mir144, Mir145, Mir148a, Mir17, Mir185, Mir19b1, Mir19b2, Mir206, Mir27a, Mir27b, Mir301b, Mir33, Mir9-1, Mir9-2,
Mir9-3, Mir93, Mpo, Naxe, Nfkb1, Nfkbia, Nr1h2, Nr1h3, Nus1, Pcsk9, Pla2g10, Pltp, Pon1, Pparg, Ptch1, Scp2, Shh, Sirt1, Srebf2, Tmem97, Trem2, Ttc39b, Ttc39d, Washc1, Zdhhc8
